Organism: Homo sapiens
Source: miEAA, GO Annotations indirect mature

microRNAs (41):
hsa-miR-100-5p hsa-miR-124-5p hsa-miR-151a-3p hsa-miR-15a-5p hsa-miR-17-5p hsa-miR-186-5p hsa-miR-192-3p hsa-miR-192-5p hsa-miR-193b-3p hsa-miR-19a-3p hsa-miR-19b-3p hsa-miR-2110 hsa-miR-2116-5p hsa-miR-218-5p hsa-miR-22-5p hsa-miR-297 hsa-miR-30a-5p hsa-miR-30b-5p hsa-miR-30c-5p hsa-miR-30d-5p hsa-miR-30e-5p hsa-miR-3149 hsa-miR-324-3p hsa-miR-379-3p hsa-miR-380-3p
hsa-miR-411-3p hsa-miR-4271 hsa-miR-433-3p hsa-miR-4423-5p hsa-miR-4495 hsa-miR-4506 hsa-miR-4677-5p hsa-miR-4725-3p hsa-miR-567 hsa-miR-578 hsa-miR-633 hsa-miR-643 hsa-miR-6501-5p hsa-miR-675-3p hsa-miR-6780b-5p hsa-miR-744-3p

microRNA set: putrescine biosynthetic process from ornithine (GO:0033387)
